Compound: Kinome_2893
Species: Homo sapiens
Database: DSigDB
Evidence: kinase inhibitor profiling, Roche panel

Targets (1):
- JAK2 (Janus kinase 2): Ki 12.5893 nM
